GO0003779 actin binding
Homo sapiens, miEAA, miRWalk GO mature

microRNAs (174):
hsa-mir-31 hsa-miR-425-5p hsa-miR-27a-3p hsa-miR-335-5p hsa-miR-93-3p hsa-miR-10a-5p hsa-miR-3934-5p hsa-miR-150-5p hsa-miR-320a-3p hsa-miR-346 hsa-miR-181b-5p hsa-miR-30a-5p hsa-miR-30d-5p hsa-miR-9-3p hsa-miR-140-3p hsa-miR-3181 hsa-miR-17-5p hsa-miR-196a-5p hsa-miR-196b-5p hsa-miR-149-5p hsa-miR-940 hsa-miR-20a-5p hsa-miR-1915-5p hsa-miR-760 hsa-miR-661
hsa-miR-30c-5p hsa-miR-197-3p hsa-miR-23b-3p hsa-miR-361-5p hsa-miR-186-5p hsa-let-7f-5p hsa-miR-103a-3p hsa-miR-99b-3p hsa-miR-16-5p hsa-miR-130b-3p hsa-miR-30e-5p hsa-miR-19b-3p hsa-miR-224-5p hsa-miR-26a-5p hsa-miR-183-5p hsa-let-7c-5p hsa-miR-194-5p hsa-miR-17-3p hsa-miR-92a-3p hsa-miR-941 hsa-miR-505-5p hsa-miR-375-3p hsa-miR-339-5p hsa-miR-18a-5p hsa-miR-223-3p
hsa-miR-1296-5p hsa-miR-424-5p hsa-miR-184 hsa-miR-195-5p hsa-miR-130a-3p hsa-miR-766-3p hsa-miR-26b-5p hsa-miR-1260b hsa-miR-3187-3p hsa-miR-3157-5p hsa-miR-21-5p hsa-miR-30b-5p hsa-miR-18a-3p hsa-miR-330-5p hsa-miR-151a-5p hsa-miR-1224-5p hsa-miR-28-5p hsa-miR-324-3p hsa-miR-143-3p hsa-miR-133a-3p hsa-miR-124-3p hsa-miR-200a-3p hsa-miR-1229-3p hsa-miR-193b-3p hsa-miR-204-5p
hsa-miR-296-3p hsa-miR-520a-3p hsa-miR-101-5p hsa-miR-15a-5p hsa-miR-133b hsa-miR-100-5p hsa-miR-221-3p hsa-miR-181a-5p hsa-miR-454-3p hsa-miR-215-5p hsa-let-7a-5p hsa-miR-589-3p hsa-miR-320b hsa-miR-373-3p hsa-miR-429 hsa-miR-101-3p hsa-miR-182-5p hsa-miR-93-5p hsa-let-7e-5p hsa-miR-25-3p hsa-miR-328-3p hsa-miR-200c-3p hsa-miR-22-3p hsa-miR-34a-5p hsa-miR-33a-5p
hsa-miR-3615 hsa-let-7i-5p hsa-miR-148b-3p hsa-miR-146a-5p hsa-miR-559 hsa-miR-23a-3p hsa-miR-374b-5p hsa-miR-92b-3p hsa-miR-141-3p hsa-miR-128-3p hsa-miR-122-5p hsa-miR-145-5p hsa-miR-27b-3p hsa-miR-107 hsa-miR-106b-3p hsa-miR-185-5p hsa-miR-1303 hsa-miR-26a-2-3p hsa-miR-7-5p hsa-let-7b-5p hsa-miR-191-5p hsa-miR-326 hsa-miR-132-3p hsa-miR-24-3p hsa-miR-505-3p
hsa-miR-1301-3p hsa-miR-125b-5p hsa-miR-211-5p hsa-miR-222-3p hsa-miR-29a-3p hsa-miR-130b-5p hsa-miR-148b-5p hsa-miR-1-3p hsa-miR-99a-5p hsa-miR-200b-3p hsa-miR-106b-5p hsa-miR-324-5p hsa-miR-32-5p hsa-miR-31-5p hsa-miR-218-5p hsa-miR-378a-3p hsa-miR-155-5p hsa-miR-142-3p hsa-miR-206 hsa-miR-421 hsa-miR-423-5p hsa-miR-125a-5p hsa-miR-331-3p hsa-miR-96-5p hsa-miR-342-3p
hsa-miR-671-5p hsa-miR-1226-3p hsa-miR-205-5p hsa-miR-378a-5p hsa-miR-423-3p hsa-miR-769-3p hsa-miR-10b-5p hsa-miR-615-3p hsa-miR-98-5p hsa-miR-484 hsa-miR-1909-3p hsa-miR-935 hsa-miR-744-5p hsa-miR-503-5p hsa-miR-455-3p hsa-miR-409-3p hsa-let-7c hsa-miR-652-3p hsa-miR-433-3p hsa-miR-769-5p hsa-miR-610 hsa-miR-192-5p hsa-miR-877-3p hsa-miR-9-5p
